M15.69
Homo sapiens, BloodGen3 blood transcription modules

Module aggregate: A32
Method: co-expression across 16 blood transcriptome conditions

Genes (22):
BNIP2, COPB2, FYB1, GGA3, GGNBP2, GPBP1, HNRNPK, IDH1, LMO4, HS.532698, HS.555181, MON1B, OSTM1, SLC35A1, SLFN11, TMED5, TOR1B, UBE2A, USP8, VPS8, WBP4, ZNF200
